# Schwann cell differentiation

Organism: Canis lupus familiaris
Source: Gene Ontology annotations
Aspect: biological process
Evidence codes: IEA electronic annotation

The process in which a relatively unspecialized cell acquires the specialized features of a Schwann cell. Schwann cells are found in the peripheral nervous system, where they insulate neurons and axons, and regulate the environment in which neurons function.

Genes annotated directly (1):
- ADGRG6 (adhesion G protein-coupled receptor G6): involved in, IEA

Further genes annotated to more specific terms (14):
DAG1 ERBB3 HRAS LGI4 MAP2K1 MAPK1 MYOC NDRG1 PALS1 PI4KA PLEC PRX RAF1 SOS1

Identifier: GO:0014037
Parent terms: is a glial cell differentiation; part of peripheral nervous system development
Child terms with annotated genes: Schwann cell development (15)
